Organism: Homo sapiens
Source: miEAA, miRPathDB GO Biological process mature

microRNAs (1):
hsa-miR-148b-3p

microRNA set: negative regulation of transcription from RNA polymerase II promoter involved in smooth muscle cell differentiation
